Organism: Homo sapiens
Source: Probes & Drugs

Targets (8):
- AMPC: biochemical pActivity 4.55
- GAA (alpha glucosidase): biochemical pActivity 4.45
- MITF (melanocyte inducing transcription factor): cellular pActivity 5.43
- NPC1 (NPC intracellular cholesterol transporter 1): biochemical pActivity 6.1
- PHKA2 (phosphorylase kinase regulatory subunit alpha 2): biochemical pActivity 4.85
- RAB9A (RAB9A, member RAS oncogene family): biochemical pActivity 6.45
- RORC (RAR related orphan receptor C): biochemical pActivity 5.4
- TP53 (tumor protein p53): biochemical pActivity 6.25

Compound: PD148556
